Transcription factor: HOXB1 (homeobox B1)
Species: Homo sapiens
Database: ChEA3 tissue library, hematopoietic
Content: genes co-expressed with the factor in samples of this tissue

Co-expressed genes (300):
HOXB8, RP1-20I3.3, DUSP8P2, HOXB9, HOXB3, HOXB2, FGF10, DUSP8P1, VIM, COL4A5, CCL1, HOXB6, NKX2-3, PRELID3BP6, ATF3, HERC2P11, KRT17P2, CPXM1, ZNF185, ANXA1, CARD9, HDAC10, BAHCC1, STAC3, NCR2,
SLC38A10, H1-10, FBRS, GNA15, IFFO2, ARHGAP4, ETS2, ADGRE5, KRT17P6, RALGDS, AKT1, AHR, AZU1, CCDC188, INPPL1, MBOAT7, DNM1P32, ACTR1B, KLF6, REN, CHPF2, ARHGAP33, HOXB4, MYO15B, VSIR,
DLG4, RNF220, SERTAD2, ACADVL, RP11-399L7.3, HOXA5, RGL2, MCL1, CEL, NPEPL1, FOXC1, MATN4, MAN2B1, HHEX, SPNS2, CACNG4, PARP10, MYADM, GRIK5, TBC1D9B, ST3GAL4, GAL3ST2, OS9, USP20, CLCN7,
CLIP2, COL9A2, LENG8, CT45A5, MLLT6, PPP1R15A, RHPN1, MAPK15, DDX39B, H2BC20P, FOSB, DPP7, MBD6, ELF4, PNPLA2, NOP53, CLEC11A, TPPP3, UNC13D, SF1, PCSK4, RP11-19P22.10, ATG16L2, OSBPL5, H3-3B,
HOXA9, ATN1, JUND, RPL39, RP11-488L18.4, CT45A3, LMNA, JUN, ZNF768, SMIM17, ACIN1, SELENOP, CACNA2D4, SSH3, IGHD2-2, ANAPC2, DMXL2, STING1, INO80E, CIRBP, MT-ND3, RPL10A, RNASE2, CAPN1, ATF6B,
ADGRG5, XBP1, PLXNB2, PER1, RPL23AP42, CRIP1, TELO2, GRINA, CTSG, GOLGA8B, SH3BP1, MAN2C1, KRT17P1, HOXA6, SLC75A1, SYNGAP1, KCNK5, GOLGA8N, LZTS2, TPT1, ADAMTS14, TLE5, KLF13, ARHGDIA, HOMER2P1,
FLNA, ARHGEF1, RPL26, PLCB2, CORO1B, TAGLN2, PLEKHM2, EFNA2, HOXB5, UBALD1, ZNF219, KRTAP5-10, HOXA10, RASGRP2, PKD1P1, CHMP4B, SYTL1, LRCH4, HNRNPL, ATP6AP1, PRSS57, TRIB1, PKN1, GTF3C5, CTD-3088G3.8,
STAT6, RPL12, ABCC1, SRRM2, ZDHHC8, MAPK8IP3, TP53INP2, SF3A2, RIN3, D2HGDH, APH1A, SUN2, ATXN7L3, CCDC88B, STX16, TMEM259, RAB5C, KDM5C, TRAF4, S100A1, ACAP3, IGKV1-22, IGHD2-8, LLNLR-276E7.1, F11R,
KCNAB2, HOMER3, DGKZ, IER2, CABIN1, TRBV27, FURIN, CSRNP1, ZNF598, IGHD3-10, AIFM3, PHLDA1, TGOLN2, CFD, TSC22D4, TMEM102, PPAN-P2RY11, ADAMTSL4, GMIP, RPS24, ZYX, TPPP, GANAB, FES, ARHGEF2,
RELA, BTG2, ARFGAP1, SPI1, AC012314.1, AC012314.2, AC012314.3, AC012314.4, AC012314.5, AC012314.6, FBXL19, USF2, LMF2, SH2B1, RALY, EEF2, ERF, RAB35, MAP7D1, DLST, ARTN, PIEZO1, PNPLA6, FOXF2, PBXIP1,
PRDM16, H2BC21, TMEM273, SPATA2L, BCL2L2, AHNAK, TMEM164, MTA1, ARRDC1, TGFB1, RUNX1, RGCC, RRAD, RPS2P5, SLC25A29, RP11-1212A22.1, NEURL4, RFNG, MID1IP1, RP3-431A14.4, AC093162.5, PPP6R1, QSOX1, KLF16, ZC3H12A,
AMN, DCAF15, RELT, RP11-201K10.3, GRK2, MAFG, PPP1R9B, MT-ND2, MGAT4B, EIF4H, PARVG, C1QL1, CT45A10, FIGNL2, PTPN6, SNRNP70, FMNL1, MC4R, SPN, PBX2, TBKBP1, MSI2, RP11-366N18.5, SRGN, MAFK
